Compound: SR2640
Species: Homo sapiens
Database: DGIdb

Targets (11):
- BAZ2B (bromodomain adjacent to zinc finger domain 2B): DTC
- CYP1A2 (cytochrome P450 family 1 subfamily A member 2): DTC
- CYP2C19 (cytochrome P450 family 2 subfamily C member 19): DTC
- CYP2C9 (cytochrome P450 family 2 subfamily C member 9): DTC
- CYP2D6 (cytochrome P450 family 2 subfamily D member 6 (gene/pseudogene)): DTC
- CYP3A4 (cytochrome P450 family 3 subfamily A member 4): DTC
- CYSLTR1 (cysteinyl leukotriene receptor 1): inhibitor; GuideToPharmacology
- EHMT2 (euchromatic histone lysine methyltransferase 2): DTC
- KAT2A (lysine acetyltransferase 2A): DTC
- MAPT (microtubule associated protein tau): DTC
- MPHOSPH8 (M-phase phosphoprotein 8): DTC
